Disease: hereditary sensory and autonomic neuropathy type 2A
Species: Danio rerio
Database: Alliance of Genome Resources disease annotations
Description: A hereditary sensory and autonomic neuropathy type 2 characterized by progressive sensory neuropathy with onset in childhood that has material basis in homozygous or compound heterozygous mutation in the HSN2 isoform of the WNK1 gene on chromosome 12p13.
Identifier: DOID:0070155
Synonyms: acroosteolysis, Giaccai type; hereditary sensory and autonomic neuropathy, type IIA; hereditary sensory neuropathy, type IIA; HSAN2A; HSAN IIA; HSN2A
Parent terms: is a hereditary sensory and autonomic neuropathy type 2
Evidence codes: IEA electronic annotation

Associated genes (2):
- wnk1a (WNK lysine deficient protein kinase 1a): implicated via orthology, IEA based on WNK1 (Hsa)
- wnk1b (WNK lysine deficient protein kinase 1b): implicated via orthology, IEA based on WNK1 (Hsa)
